Organism: Schizosaccharomyces pombe
Source: Gene Ontology annotations
Aspect: molecular function
Evidence codes: EXP inferred from experiment; IBA biological aspect of ancestor; IC inferred by curator; IDA direct assay; IEA electronic annotation; IMP mutant phenotype; ISO sequence orthology; NAS non-traceable author statement

Genes annotated directly (10):
- acr1 (RNA polymerase I upstream activation factor complex subunit Acr1): enables, IC
- hmo1: enables, NAS
- rrn10 (RNA polymerase I upstream activation factor complex subunit Rrn10): contributes to, IDA (part of transcription initiation at RNA polymerase I promoter) PMID:12490702
- rrn11: contributes to, EXP PMID:12095692 | enables, IDA PMID:12095692; IEA
- rrn3: contributes to, IDA PMID:12095692; IBA | enables, IDA (part of transcription initiation at RNA polymerase I promoter) PMID:12207036; IMP (part of transcription initiation at RNA polymerase I promoter) PMID:12207036; IEA
- rrn5 (RNA polymerase I upstream activation factor complex subunit Rrn5): contributes to, IDA (part of transcription initiation at RNA polymerase I promoter) PMID:12490702; IBA
- rrn6: enables, ISO PMID:12490702
- rrn7: contributes to, IDA PMID:12095692
- spp27 (RNA polymerase I upstream activation factor complex subunit Spp27): enables, IC; IEA
- tbp1 (TATA-binding protein): enables, ISO (part of transcription initiation at RNA polymerase I promoter)

GO term: RNA polymerase I general transcription initiation factor activity
A general transcription initiation factor activity that contributes to transcription start site selection and transcription initiation of genes transcribed by RNA polymerase I. Factors required for RNA polymerase I transcription initiation include upstream activation factor (UAF), core factor (CF), TATA binding protein (TBP) and RRN3. In all species characterized, RNA polymerase I transcribes a large polycistronic transcript that is processed into several mature rRNAs (3 or 4 depending on the species), including the large subunit rRNA (28S in humans), the small subunit rRNA (18S in humans), as well as one or two additional smaller rRNAs (the 5.8S rRNA in humans). In most species, this large rRNA transcript is the sole product of RNA polymerase I. However there are rare exceptions, such as Trypanosoma brucei, where RNA polymerase I also transcribes certain mRNAs.
Identifier: GO:0001181
Synonyms: general RNA polymerase I transcription factor activity; RNA polymerase I transcription general initiation factor activity
Parent terms: is a general transcription initiation factor activity
